# ZFHX2 (zinc finger homeobox 2) (part 1 of 3)

Organism: Homo sapiens
Source: GTRD 20.06
Method: at least one ChIP-seq meta-cluster of the factor in the promoter, -1000 to +100 bp from the transcription start site

Bound genes (8654):
ITFG2-AS1, IQGAP2-AS1, ITGA11, SP5, WASH3P, PPP2R5C, CHST9, NKX2-8, ENSG00000280426, LOC107987282, PDCD7, LOC105372480, ARMC7, AC021739.5, TPP1, AL031432.3, EFL1, PDPR2P, ENSG00000237945, CAGE1, DUSP28, CDH24, MIR4634, EDARADD, POLM,
IQCF5, AC009127.1, LOC124904544, SFXN3, NPC2, C19orf25, ZNF56P, PPL, SPTAN1, AL137009.1, ENSG00000255552, SET, AC018761.3, PCDHB16, MAP3K5, H2AC12, SEPTIN10, DMTN, LOC102723544, ZNF292, NDUFAF4, ZSCAN22, AMOT, STK11IP, NEU3,
PGAM5, CCDC167, AL365436.2, LIG3, DES, GTPBP2, TTC28-AS1, LRP2, RASGEF1A, RPGRIP1, MOAP1, ANKMY1, FAXDC2, PES1, SNAI1, ENSG00000141858, ENSG00000259319, NFIA-AS1, IFFO2, INTS11, TMEM200C, ARMC8, LGALS1, AP001363.2, ENSG00000256861,
MIR4803, HOXA13, ENSG00000280991, ENSG00000270982, LHFPL5, IFT52, SYS1, UBE4A, CLIC4, LINC01664, C15orf62, TAF9, SMG1, P4HTM, PDGFA, ASF1B, METTL25B, FRMD3, SIGMAR1, SLC11A2, ZNF793-AS1, RAB40B, ISYNA1, ILRUN, C8orf82,
FAU, ENSG00000259424, PIGQ, ENSG00000278400, CASP8, PTOV1, NDUFAF2, SMAD9, ENSG00000228737, EPS15-AS1, MRPS14, LINC01366, KIAA1671, TMEM164, MRPL45, VESTAR, LINC00240, GALNS, PPAT, RMI2, PHF6, NUP88, ZFAS1, CCL17, ENSG00000183688,
LAMA5, SNHG20, NEURL1-AS1, CUL3, AP005329.3, C1orf74, APLP2, SHMT1, ZNF331, WWTR1, LINC01572, KCNQ2, ZNF782, AC114271.1, IRX6, COP1, DCSTAMP, LRRC27, COQ10A, PAPSS1, HOXB-AS4, TEAD2, AC093512.1, GHDC, NUDT9,
LOC105372165, ABCB8, FBXL6, CIRBP, ENSG00000266202, LRRC14, CKMT2, LOC107984948, RNPC3, CCK, MOCS1, ZNF28, DLEU2, ABHD14B, ENSG00000234323, EAPP, CHAF1A, KLHDC8A, TRIM29, LINC03057, RDH10-AS1, SIN3A, CISD3, AC016027.1, MPST,
ABHD12, OAZ3, STARD10, SLU7, NCR3LG1, BHLHE40, ENSG00000260927, ZNF516-AS1, PTK6, POLR2C, NOM1, ZNF804B, PLEC, SORCS1, CAMTA1-AS3, COBL, DYNC1H1, SLC4A8, ENSG00000251151, B3GAT1, TSLP, NDNF, NDUFA6-DT, FOXA3, HERC5,
HMG20B, AC010485.1, ANKRD24, AC020905.1, ETS1, CALCOCO1, PIK3CA-DT, SLC24A4, SPSB1, PSORS1C1, FBXO28, LEPROT, HOXA6, ETV2, IST1, NAT10, TAFA2, AMER3, NEMP2, ENSG00000279775, USP37, PAWRP1, NKAPP1, LIPT1, TMEM41B,
SYCE1L, AL583722.3, KRT86, SCN1B, LOC124904917, ZNF160, RRAS2, C2CD3, SH3PXD2A, RAB4B, NPNT, STK11, SLC7A6OS, EVI5L, ENSG00000283422, UBL4A, LINC01252, TRAK1, SETBP1, HMGA2, ENSG00000226435, SLC30A7, PARAIL, SUCLG2, HHIPL2,
RAPGEF2, CIMAP2, SNAP47, ARHGAP12, ARMC9, NEO1, PTPRN, PYM1, ENSG00000112541, ACP1, EFCAB11, PATZ1, HIVEP3, NAGPA, ENTPD8, ENSG00000274798, LRRC1, UPRT, FAM174C, ZFPM2, GSN, AL596244.1, PIP4P2, RPN1, GJD2-DT,
SNAP29, SCYL1, AL138762.1, DENND5A, MPHOSPH9, CTNNBL1, TCEAL7, ZNF516, ADRM1, TBK1, MYPOP, MAP2K5, PISD, TGFB3, GALNT2, CCDC107, SESN1, KCTD17, ENSG00000283234, PGM2, DDX52, ENSG00000261147, TRMT10B, L1CAM, EPHA5-AS1,
CCDC159, LOC100505782, ABHD11, BEX4, RNASEK-C17orf49, PLEKHG4, PTPN23-DT, CERKL, NR2E3, RSBN1L, LOC124900179, PCBP3, PYCR1, GNAO1-DT, CDKN1B, AC005828.5, MAVS, VPS45, ENSG00000279407, MIR4689, AMIGO2, FCRLA, CHCHD3, CARD8, C22orf31,
TRIM24, AL160006.1, ZCCHC2, AVPI1, CENPH, SATB1, TLCD3B, LDHA, AC078883.2, MIR135A1, AC009163.7, CDH13-AS2, BMP7, RBMS2, ABCG2, SKA3, RNU6ATAC34P, COL14A1, TC2N, RNF139-DT, AL049648.1, SLC38A4-AS1, AL109945.1, ACACB, AC008735.2,
ENSG00000283332, HSPB6, FNDC4, PCDH1, PDE4A, CCNJL, AC005920.1, PDXDC1, NDRG4, SUPT16H, AC006238.1, ACTMAP, LENG1, ATP2A3, BRD3, ERGIC2, ZNF462, INO80E, SURF6, TMEM150A, TESK1, GAS2L1, AIG1, NAF1, ENSG00000279827,
SEZ6, CKLF, SH2D3A, TOM1L1, FGFR1, AFF4-DT, C1orf226, ARID1A, EBPL, AL132712.2, ADAM10, CALD1, FABP5P5, LONRF1, LRCH1, GEMIN4, HJV, STEAP2, C1GALT1C1, NFYC, CC2D2B, TEX264, MRNIP, ENSG00000233058, BRME1,
KRT7, TNRC6B, ENSG00000271576, TYK2, KC6, PEA15-AS1, CEP78, CCDC126, TENM3, PAXBP1-AS1, CD302, ERGIC3, DPH6-DT, ZSCAN12, TMEM272, ENSG00000261303, NOMO3, NSUN6, ENSG00000280717, NOAZFP, CEP170, UNC45A, ANGPTL4, RMDN1, ACKR3,
ENSG00000151327, SPRYD4, PITHD1, LOC124905176, TNFRSF4, LRBA, DLX3, CCT6P3, DDX10, PSMB7, RBPMS, TMEM74B, MIER3, WBP4, COL15A1, FAM107B, CYBRD1, TTLL10, LACTB, MIR3189, HK2, LINC02983, AC012150.1, LIN37, RAB30-DT,
ZFP28-DT, RDH12, ZNF503-AS1, SPDL1, COX7C, SPOCK2, IGFN1, RABAC1, SLC5A6, POLR3A, DNLZ, KCTD7, DNAJC19, NTRK2, CRYBG1, ILK, TUFM, ENSG00000283563, MYO1D, MOB3A, TULP1, LPP, ENSG00000279353, THAP12, ENSG00000228506,
ENSG00000269139, COX7A2L, CCNE1, S100A13, MKLN1, PLEKHF1, APOBEC3B, MBD2, MAST1, IZUMO4, LOC112268198, NAPG, FBLL1, ARIH2OS, HMGB1, DDRGK1, AL158211.3, RABEP2, ZNF569, NME1, AC090360.1, SPRED2, VPS35, CFAP46, ENSG00000224277,
RBPJ, ADGB-DT, LIN54, COG7, NOA1, ZNF790, TMEM91, EFHC1, ZGPAT, SHISA2, SAXO4, MAD2L1BP, LINC00706, LOC105372558, LINC02688, ZCWPW1, PDK3, SETD2, MIR449C, AC018552.3, GJC1, ABHD18, IFT80, NDUFC1, SLC24A3,
RAB33B, SIPA1L3, FANCD2OS, AC116456.1, ARHGEF40, ENTPD1-AS1, KLF13, HHIP, IPO5, PCCA, NLGN1, ENSG00000186184, PKD1L2, CDYL, SPC25, FBXO31, CSF1, ENSG00000271849, IGHD3-16, PIERCE1, ENSG00000256030, ENSG00000260641, ERBIN, SYT14, STIM1,
SERPINA1, DPY19L1, NECTIN1, ZNF827, PUS10, SDF4, PWWP3A, COMMD1, ENSG00000236677, H4C16, RNF43, GARNL3, ENSG00000238058, NR3C1, MAP4K4, COX10, AC098934.4, VCF1, CORO1A, PDCD6, AC026458.2, SLC52A2, POU4F2, WDR91, TAF6L,
DENND2C, MLST8, WAC, ENSG00000273137, HMGN4, RNU7-27P, ZMIZ1, LIN7C, AC098850.2, ARMCX6, GNAT2, AC093510.2, ZNF664, LINC00886, LOC127814295, OCIAD1, PRMT6, PTPN11, HAGH, BCS1L, CLN8, OTX1, KNCN, LINC01485, EEIG1,
GDF9, OTUD7A, ANKRD6, RNF150, RNF2, NR2C2, STX6, NHEJ1, IL32, SLC35D4, SPATA7, NME6, PDSS2, TFB1M, CDCA5, NEIL2, AL121929.1, COG8, MCF2L, RPL26P8, FIZ1, DEPDC5, FAM193B, ZFP28, DAPK2,
NFATC2IP, ENSG00000280357, SFTPB, SUCLG2-DT, GVQW3, AP1G2, ENSG00000205622, ENSG00000272888, LINC01210, ZNF142, CCT7, AC092119.2, ZNF391, CSGALNACT1, CALM2, PARP4, PUDPP3, DLX1, CHEK1, SLC16A11, ENSG00000240759, FRG1, CDK6, ITPR1, NFE2L2,
RPL30, HOXA4, TMEM178A, PTP4A2, KRIT1, CYC1, AC090630.1, TMEM45A, KNDC1, PRKACA, RPS27, GJB2, TMEM87A, TMEM183A, GREB1, AP001160.3, AL592166.1, HCN3, ACVR2A, POU6F1, UNC5C, NLE1, RECK, ENSG00000279243, AL360181.4,
ENSG00000234502, IARS1, PLK3, TTLL8, KCNA6-AS1, TMEM132E-DT, AC015917.2, PRSS30P, TAMM41, ERCC8, AC044849.1, MCOLN1, ZHX3, BX323046.1, NDUFV1-DT, AGXT, RPS19BP1, NSD3, TXNDC11, CCM2, LINC02043, AL109614.1, SQOR, FGGY, WDR83,
RC3H1, PDE4DIP, GTF2IP4, FRMD6-AS1, ENSG00000225978, SLC25A16, AC009065.3, PTPRE, ENSG00000271714, ZNF136, GRIA3, ENSG00000282682, NPLOC4, TMEM130, ENSG00000267346, LOC101928965, SLC44A1, SEMA5B, SKIDA1, PCLAF, AC145285.3, PRSS8, POU5F1, ETNPPL, ETV4,
STON2, TGFB1, EHD1, MSL3, CCDC137P1, ZNF503-AS2, GZMB, RN7SKP114, PDCD2, ZNF638, PTTG1IP, DDR1, ENSG00000177822, NDFIP2-AS1, CFAP52, ASB1, TPPP, SYNGR3, PRKAR1B, ATP2B2-IT1, ZBTB25, GORASP1, SMCR5, FADS2, YAF2,
MAPK6, SLC18A3, NDUFAF8, LINC01564, METTL4, AL512770.1, SHOX2, AC100835.1, CCER2, ENSG00000231799, AC106795.5, SH2D6, CATSPERG, RTKN, ZFPM1, NXPE3, YWHAE, STYX, CARS2, ACOX3, CENPX, ELOC, GPR37, BRD8, PRKN,
SMDT1, ZDHHC16, SMAD4, FAAH, UQCC6, IGSF11, ARF6, LAMA4, CORO7-PAM16, LCMT1, XPNPEP1, OSBPL8, UGGT2, TTC33, NID2, TLE5, ENSG00000261348, FBXO34-AS1, ENSG00000267239, MYRF, ENSG00000280187, PRKAR2B, SYNPO, XK, ENSG00000249069,
RPS7, AC016588.2, PKMP3, TMEM242, PRKCG, KDM1B, MAP3K1, HNRNPLP1, RAB17, PDGFD, DST, OSBPL1A, KRI1, NKX6-2, MIER2, GEMIN8, NFIA, RPA1, DIP2A, AGK, BRF2, ENSG00000242686, CCDC92B, ATIC, IL1RAP,
ENSG00000260018, ENSG00000277444, SEC31B, SAMD13, CLIP4, LIFR-AS1, PKMYT1, TFAM, HSPA8, LOC124907890, ENSG00000225173, SOD1, AC010198.1, ENSG00000271380, CBX4, H4C1, PCSK5, L3HYPDH, ENSG00000283635, ENSG00000271784, LOC100130357, ZNF627, DGKQ, NFE2L1-DT, ZSWIM6,
ITPR1-DT, CDH2-AS1, MPRIP, RAD51-AS1, RNU7-175P, ENSG00000156273, ENSG00000246095, EXOSC1, PXN, ZKSCAN2, AC027801.3, KCNQ3, MALT1, ADISSP, ENSG00000279430, AC090952.2, TENT5A, ACBD5, ENSG00000274605, ENSG00000236099, LIMK2, TMBIM6, AL627230.5, VWA7, ENSG00000276609,
LNC-LBCS, PPM1B, SLC25A14, TEX54, CYP2E1, ZNF711, RALGPS1, RESP18, ENSG00000226465, LMNTD1, IL1RAPL2, FKBP4, ADAMTS7P3, EPHA2, ZNF41, UBE2Q2P1, SS18L2, NME2, CYB561D1, PAK1, FBXL19-AS1, DZIP3, SRRM5, EEF1D, SDC2,
FMNL2, RRAGD, APH1B, TMX4, VAC14, PGS1, XRCC2, QPCTL, TRIM45, SH3BP1, ALAS1, COL2A1, AC068418.1, TMOD2, IGHD6-6, KCNK1, UBA5, FBXL13, VPS13C, NCDN, LARP6, KCNA6, AC137630.3, LOC124900316, CDC26,
ENSG00000254027, FAM86B3P, UBE2G2, VOPP1, SELENOOLP, P2RX6, SOX18, MAPT, MIR4487, TMEM131, SLC6A8, ENSG00000279431, ANAPC13, DDX20, CACUL1, LHX9, FGF22, SPTLC2, AMZ2P1, PPP2R2C, USP38, C2orf72, POFUT4, POPDC1, AP001412.1,
FOXC1, SLC25A36, RBM15B, AP3D1, PKM, SEC11A, CFAP298-TCP10L, RBM33, ARRDC4, PLD2, SP6, ATP6V1FP1, ANKRD55, BRD4, CCDC102A, MAP3K21, DPP7, ENSG00000229585, ENSG00000279939, OVOS2P, CD53, ENSG00000279879, CCDC125, ENSG00000231170, JAG1,
SRPX, FURIN, VARS1, FBXO2, CCDC116, ENSG00000272410, ENSG00000228903, LOC101929566, ATXN1, S100A2, SIX5, ENSG00000273961, BRD9, MLLT10, NOS2P3, LRRC8C-DT, TRABD2B, AC051619.8, ENSG00000278334, CRTAC1, DUSP9, YY1AP1, TNNC1, PAX8-AS1, RSPH9,
METAP2, TCERG1, ZNF786, CLSPN, BPTF, AC005342.1, LINC02901, MICAL1, AC116036.2, USP15, RBFA, EIF1AX, HSD3B7, TALDO1, CYB5A, IDH3A, COLGALT1, GLUD1P2, AFAP1, PRODHLP, EPM2A, TRIM52, PITX2, ZNF608, PPME1,
KIF20A, ZNF284, JUP, MMRN2, USP34-DT, ECI2, SERP2, ENSG00000280453, ANGEL1, MRPL4, AC019257.2, NTAQ1, PPP2R5B, HAGLR, HCG27, BCL7B, MATN1, DIS3L2, EIPR1, CCDC112, DACH1, RTL8A, WDHD1, MIR3180-5, F11R,
ZC3H7B, HOPX, ENSG00000258457, ENSG00000179141, LST1, ARPP19, PHF7, TMEM191A, PBX4, ZBTB41, ADARB1, TOR1A, KISS1R, MORC3, SLC38A9, ENSG00000253549, MYL11, DTWD2, AL138799.2, ENSG00000149557, NUTM2A-AS1, ZNF175, AC092720.1, THAP2, CCNF,
CNOT8, TECR, DDX39A, JMJD7, ZNF555, MMUT, CA2, ABHD3, NOTCH3, ADGRA3, MEX3C, PIP4K2B, BMF, AC110285.5, AC245140.2, ENSG00000253852, IQUB, NFATC1, MMP16, AC009086.2, LINC02777, FBXW8, ERICH1, MRPL51, PLAUR,
RAB40C, HNRNPLL, DBP, IL6ST, AC079305.3, TVP23C, ENSG00000279250, DNMT3B, AC010907.2, ZSWIM4, KCNB1, FANCG, RPL22, TIAL1, MAFF, NCAPH2, ANAPC15, ENSG00000256028, LYSET, GRINA, MAN2C1, CREBL2, NDC80, RABGGTA, EXO1,
C2, HIPK1-AS1, TBXAS1, AC012409.1, POLR3H, EGR1, STAT1, KPNA5, THUMPD2, TRIM9, ACOT11, NKAIN3, HRK, MARCHF8, TMEM14B, KCTD13, ENSG00000228044, LZTR1, TMEM230, ENSG00000271220, ORMDL3, SLC15A1, RPH3AL-AS1, ASPNAT, SKIL,
CXCR4, CYB5R5, ATP1B1, RASD2, POGLUT3, FAM193A, ZNF189, SLC48A1, ACAD9, THOC5, GGCX, SAMD14, ENSG00000272297, AK9, TMEM139, WTAPP1, CRYGN, SPAG7, CUL5, KMT2E, LOC101928894, ZBTB20, LRRCC1, ARF5, ENSG00000255518,
ADCYAP1, ENSG00000224307, DLC1, SLC12A7, NUP37, PLCD1, MIR153-1, ORAI1, IL5, PLA2G12B, TSR3, LOC105376314, SURF4, RRM1, MAPK10, AC006441.3, MPP2, NOP2, CACYBP, TMEM205, STRIP1, Metazoa_SRP, C1orf220, LOC124900270, MIR4288,
ENSG00000272657, ENSG00000229766, ELP5, EEF1G, B3GNT2, SLC17A7, LINC01951, PLCB4, ATP2B2, SH3PXD2B, MIR3188, ENSG00000224988, AP001453.1, NCS1, ERLEC1, ENSG00000224441, ENSG00000227141, ENSG00000233509, BEND3, SPINT2, PGAP6, KANK3, CWC22, MAF1, ENSG00000204860,
CHTF8, MIB2, CLPSL1, YWHAZ, TMEM38A, HIBCH, AP3S1, UBE2L5, AP000821.1, TRIM8, ST6GALNAC6-1, ZSWIM7, LOC105371062, ADGRG6, MIR1976, AC021188.1, GMNN, UGT3A2, ENSG00000261553, PLCB2, U2SURP, AC009159.1, ENSG00000244649, ZNF639, NTN4,
SH3D19, GPATCH3, THRB, PRRG2, LAMTOR4, DLX5, PRKAR1A, TEX9, KRT78, BAHCC1, HARS2, DNAI4, NEUID, CP, LOC101929227, MIR146B, PTGES2-DT, AQP4-AS1, FBXO45, TUT4, TCF25, NSRP1, BSND, TMEM126A, MYB,
AL023881.1, SYNJ2, TEDC2-AS1, IGHD6-25, METTL27, EML5, ATP5MC1, SLFN11, FHIP2A, UBN1, RN7SL380P, ATRNL1, PSMG1, GPR160, SNCA, DUSP26, ZNF468, LGR5, ARPC5L, VRK1, ENSG00000272562, MOGS, TRIP4, RN7SL2, RGMA,
LOXL3, TRMT6, AMZ1, GRK3-AS1, RBBP8, ZNF674, URGCP-MRPS24, ASAH1, MAN1B1-DT, MRPS18C, ELOA, NBPF19, BDNF-AS, LONRF3, AC126118.1, TSKU, ACO1, ENSG00000258704, FMC1, AC068473.5, TLCD1, ENSG00000232480, CC2D1B, PLBD2, CTSD,
CASP2, TSKU-AS1, PIF1, AD000671.3, SLIT1, CTBP2, FOSL2, LASP1, C11orf68, TMEM177, GREP1, CARHSP1-DT, PPA1, ABI3BP, HCG25, ENSG00000249085, USP39, KCND3, PLEKHH1, MCEE, AC009831.1, SAP30L, TBC1D9, OTULIN, TPT1,
ENSG00000186854, THBS4, RSPO1, FBN2, BRF1, MSMO1, DOT1L, ADRA2B, CCDC91, TRA2B, ASXL3, RNF185, ISCA2, S100A16, SNORA14B, CCDC61, TPCN2, PRDM2, ENSG00000261595, ENSG00000230185, KANSL1, RNU6-202P, DEF8, PRR5L, DOCK1,
ADGRB2, AC000403.1, PRRT1, VPS9D1, MIR7-3HG, RPRD1A, POLR1G, NFE2L1, BARX1-DT, PAPOLA, LOC105372253, CPZ, FOXN1, ENSG00000258655, RIF1, ENSG00000223575, EMC9, AC009126.1, SLC22A23, VAMP8, C1QTNF6, LOC388282, HAPSTR2, MIDEAS, ACAP2,
PEX5L, USP24, KIAA0930, CCNA1, ENSG00000249599, ATXN7L2, PXYLP1, MIR4309, JARID2, DOHH, NIBAN3, ABCA4, NPRL3, ANKS1A, EPS15, TXNDC15, PRKAB2, ZC3H12D, ZZZ3, C14orf93, MYL6, ENSG00000260990, C19orf53, CSKMT, RIPK4,
AC110769.2, CHLSN, RAB33B-AS1, LOC124900339, NKILA, ENSG00000249249, ENSG00000279584, PAX6, HSD11B1-AS1, ZNF574, MTSS2, UNC5B-AS1, CDK6-AS1, LRRFIP2, LGMN, AC009133.2, ENSG00000271335, ENSG00000255921, ENSG00000266522, CAMSAP1, GRIN3B, CTPS1, DENND4A, ERICH6B, ZNF71,
LIX1L-AS1, ENSG00000249262, KAT7, ARGLU1, HMGN1, ALPL, LEMD1-AS1, ATP5MK, SH3PXD2A-AS1, GADD45A, SERPING1, PLXNB1, PEX1, NKPD1, LRP4, TSPAN31, SAMD11, SPAG5, APOC1, TAF1D, HEY2-AS1, USP22, PLOD1, IBA57-DT, ANKHD1-DT,
HOXC5, ATP1B3, ENSG00000266959, CENPBD1P, ENSG00000237436, SMARCAL1, TNNI1, WDR26, LINC01460, BEX2, DERL2, CIC, ENSG00000235333, PYY, RNASEK, LLGL2, AK7, HMGCLL1, UST, FBXO6, RPS27L, RN7SL841P, COQ8B, FOXK2, NCBP2L,
TMEM181, UQCRC2, TRNAU1AP, ENSG00000280129, PPIB, APBA1, PHF13, ATP13A2, RPL7A, LEF1, PCBD2, TBCK, TXLNB, MIRLET7IHG, WWC2-AS2, NRL, KATNAL1, LSM14A, H2AC4, LINC02482, PEX3, UNC13D, ENSG00000229715, DGKZ, LZTS2,
HNRNPU, DOP1A, RTL5, IL17RD, SSTR5, TSPAN5, LINC01270, VPS37D, ENSG00000251604, SLAIN2, ENSG00000273025, RUFY1, ENSG00000226510, AL592071.1, PMS2P4, CHRNA7, KLF2-DT, DCLK1, PIN4, EME1, BAG2, AKAP10, KRT16, ENSG00000238166, SNORA70,
CATSPER1, RNVU1-3, STARD9, KEAP1, TGS1, FANCA, ISM2, GPC4, PPP1R13L, PXMP4, SPART-AS1, HOXD3, RRAS, ENSG00000235079, MIR4519, CCDC34, SLC30A1, Z98752.4, PAIP1, USF2, MYO18B, GLUD1, SCIRT, TOP1MT, FOXO1,
LRPPRC, CUL9, MPDU1, HELB, PARL, AL357314.1, ENSG00000280323, PDGFB, ALKBH3, IZUMO1, TMEM175, SNX30-DT, ENSG00000272933, AP1S2, HIP1, EFNA3, LOC101929657, TMEM186, SLC30A6-DT, ZSCAN5A-AS1, TMEM59L, THSD4-AS1, JADE2, ANKRD36, ZNF561,
STN1, VASH2, DNAJC21, PRRC2B, PAOX, CCDC88A, CANX, ACSS1, RCN2, NRG4, FZD1, KCNK7, NUB1, KAT2B, FCSK, KCNK10, FHIP2B, ENSG00000249237, MEIG1, CHGA, ENSG00000280166, CTBP1-DT, JMJD8, AL732292.2, RPL13P5,
RNU1-5P, AP2A2, SH3GLB2, ATP13A3, FAM222B, DEPDC1B, SIRPA, GNAI2, DMC1, SSBP4, GPM6B, RNVU1-23, BNC2, MOSPD1, ENSG00000214533, ENSG00000254067, MPC2, MAPKAPK3, PRR3, RNASE8, SCRN2, ISY1-RAB43, CRYM, RUNDC3B, MIR124-1HG,
GCLC, ENSG00000230084, RLIG1, PRIM1, PSENEN, SCRIB, ENSG00000237728, PABPC4, PSMD2, ANKRD16, RBP1, DNALI1, HIF1A, ENSG00000258983, JCAD, ATP5MF-PTCD1, GNAS, AC012615.5, ENSG00000176124, GPRC5A, ACSBG2, NOL4L, C2CD2, ENSG00000280530, LOC389602,
NELFB, ITGAE, CDC37, PDZK1IP1, ENSG00000274033, ENSG00000273249, LOC105373888, AHCYL1, XKR8, ANAPC11, ARNT2-DT, ENSG00000225762, SLC5A3, ELAVL2, ENSG00000233858, AC022182.1, FAAP20, UBL3, FBXO5, YWHAQ, ISL2, SKP2, SCARNA2, ZC3H15, STT3A,
PDE4DIPP6, GNB1, PPM1F, MBTPS1, CD151, SLC38A12, AC008035.1, PTRH1, LOC401442, ENSG00000282996, ENSG00000236269, CCDC178, ELOF1, CD44, FMNL3, ARHGEF2-AS2, USP8, SLC25A1, PEPD, EFCAB6, TRAM2-AS1, KCTD21-AS1, DBIL5P, LINC00937, RNF38,
PALD1, ARF1, LARP7, WASL-DT, MYO7A, PDZD4, RC3H1-DT, ARG2, SMAGP, LAMTOR5-AS1, LAMB2, PCBP2, ENSG00000257477, ALDH2, KCTD3, ENSG00000233259, ZNF582-DT, CNOT2, IRS4, PRSS35, RUSC1, COPS7B, NUDT12, MED10, UBE2L3,
SOST, KRAS, LOC105372710, ORMDL1, LINC01342, TCEAL3, SAMD4A, R3HCC1, REPS1, MIR3659HG, ENSG00000196741, DLGAP5, WEE2-AS1, RFX5-AS1, SIL1, ENSG00000278404, CYP4B1, LINC02691, ENSG00000262099, PALS1, SBK2, FOXRED1, ELAVL1, AP005203.1, GPAT2P2,
WNT9A, EXOC2, LRRC23, ATXN10, CHRD, ENSG00000259675, MSANTD2-AS1, ATXN2L, AFF3, EVA1C, AC012508.2, ENSG00000223401, CCDC171, TRAPPC8, ADCY2, PTOV1-AS1, ENSG00000204685, TMEM248, ENSG00000239552, NUDT18, INTS6, SEC24B-AS1, ENSG00000274836, PMAIP1, LINC00303,
MIR3124, NOVA2, OCLN, GALNT16, CTSA, GMEB2, B4GALNT3, PARP4P3, TRRAP, ZNF613, DDN, CRIP3, DOC2B, LOC102724159, PTBP2, AC093627.3, MTUS1, ENSG00000263627, ARL2, THSD1, ZMYM5, WDPCP, CCDC24, AGBL5, ZP3,
RGL2, ENSG00000232352, LOXL1-AS1, MYBBP1A, ART5, ARHGAP24, BCAT1, DUSP11, SHBG, S100A10, AZI2, NRXN2, RHOT1, RNA5SP158, ITGA2, ENSG00000236021, CTSC, TUSC1, PHPT1, IRF8, FKBP1A, RIMS1, LINC02056, CBLN2, LOC101928093,
ENSG00000218586, ACP5, DLK2, TFAP2C, GNB2, CYP26A1, LINC02985, MAML3, ENSG00000234928, NFASC, RBM48, CEP57L1, SYBU, PPFIA3, MRPL32, PRR11, TACC2, MIR3621, MIR6726, MIR137HG, PUDP, PPP1R11, LRRC47, VTRNA1-2, AC244453.2,
ENSG00000244513, HECW2, SARM1, MRPL9, ARFGAP2, THEM4, KLHL29, HOXB-AS3, ENSG00000233547, BTRC, SDHB, KPNA2, LINC02018, ENSG00000260093, AC017100.1, HLA-A, TSACC, ARL4C, CXXC4, ELOVL3, ENSG00000271888, RALGDS, SARS2, PROX1-AS1, CCDC8,
ENSG00000249407, COQ7-DT, AC013394.1, HSP90B1, ANXA9, WSB1, SMCO2, AGFG2, ADA2, ABHD17C, PTGDS, AC093074.1, TM9SF3, PHLDA1-AS1, LOC124907725, RCC1, ENSG00000279799, ENSG00000283010, SAR1A, FBXL19, KLHL27, NLRP14, NBEAL2, AL080276.2, RUNDC3A,
LAMB1, AL162231.2, TIAM1, ZNF570, B4GALT2, RPLP1, MDM4, PRO1804, DMXL1, S100A14, GAL3ST1, PER1, SLC4A1AP, MOXD1, UBA6-DT, MIR9-3HG, AL450468.2, ANKRD44, PKP2, AP001505.1, HSD17B4, ANAPC10, CLIC5, USP38-DT, MYOM3,
NHSL2, ZNF460, PFN2, DUSP16, PMEPA1, EPHA6, SNRPA, ENSG00000228791, LINC01451, TMEM70, ARF3, AC123768.2, DAD1, MAMLD1, AP005432.2, RYR3-DT, CIP2A, ANKRD13C-DT, KIN, AIF1L, LMBR1L, LOC105369885, RNU6-570P, MOK, FAM110A,
KLHL21, PRIMA1, ADGRA2, LFNG, CASP7, COX10-DT, EGR3, LRRC8D, ZNRF1, LINC01703, QDPR, LOC101928053, VKORC1, NANOS3, ENSG00000224713, LARP1, PAFAH1B2, RAD50, APP, ASAP2, NACA4P, SUMF2, TXNRD1, PTCD1, PPP2R2D,
ENSG00000246263, LINC02762, COQ8A, C8G, AC005537.1, CTHRC1, ENSG00000228624, ZNF699, IRGQ, KCNIP2, UTP15, ZDHHC12, SALL1, RAD54L, ATP13A1, AMER1, ENSG00000278572, ENSG00000230641, EFCAB12, HOXC9, PARP14, RNF40, CHRNB1, YPEL3-DT, SLC25A45,
ERRFI1, AP3M2, ENSG00000248334, ENSG00000255439, RAD51, ICMT, AC108142.1, CEP83, SLC35B3, DGCR6L, RSAD1, AC125603.3, ENSG00000244627, PPHLN1, TRAP1, FLNA, SMG1P1, PRKACB, LINC01124, AC127029.2, AC007881.3, FLT3LG, MIR4500HG, ENSG00000267188, MINPP1,
ATP7B, ENSG00000274874, METTL8, ENSG00000271853, APOL2, ARB2A, HACL2, PRPSAP2, EGR2, ATG9A, TNFSF14, NAA35, AL139099.4, NRP2, FAM120AOS, EPB41L4B, ENSG00000258592, ADCY3, ANKRD29, SNAP25, RAB4A, AC114956.1, FAM216A, PRRT4, ENSG00000225329,
TUFT1, CBX8, CLN3, RNA5SP257, ENSG00000269519, ENSG00000254635, ARHGEF10L, MAPK13, AC113346.1, AC243967.3, LRRC8A, AFF1, RASSF8-AS1, NEFL, MAP3K3, ZNF432, HMX2, MTND2P17, AC008737.3, APOA1, UQCRQ, AC020978.4, AC010336.1, STUB1, ATP6V1H,
ENSG00000251670, SGMS2, SPCS2, TLE2, HTT, AC068205.1, PCDH8, TUBB, RASA4, MRPL49, REST, SENP3, EDIL3-DT, RBFOX3, NR4A3, RNF166, GPSM1, SBSN, FANK1, SPECC1, RNF126, AC091588.1, SNX8, ITGAV, HDAC3,
AC117394.2, FAM86DP, CHPF2, STARD7, EHBP1, CREB5, PCNT, PIP4K2A, AP1M1, ENSG00000254929, ENSG00000250387, EIF4E3, PDE6G, MTNR1A, SELENOF, EMC1, MICAL2, GOLT1B, METTL9, EIF3B, MCMBP, ENSG00000267287, TRAF3IP2-AS1, LSM11, ENSG00000257520,
WASF3, SHISA7, MIR6775, TASP1, OTUD5, ZNF75A, WDR74, ENSG00000267653, GGT7, MAZ, AL732314.6, MRPL20-AS1, ENSG00000261727, CXCL3, PRCC, ARL8B, HK2-DT, TIPARP, ENSG00000263585, KCNMB4, ENSG00000245750, LINC01159, FAM24B, SCD, SCYL2,
LOC124906140, NLRP10, INTS8, DMWD, DRD2, ESRRB, OMA1, RNFT2, NAGA, HOXC10, CRTC3, ENSG00000273189, ANKRD42, GRAMD4, TCP10L3, PPP2CB, HDGFL2, LOC101929756, PKD1P6, TOPBP1, GXYLT1, C3orf70, ADAMTSL1, RNU1-78P, SNORD12C,
HDHD3, CC2D1A, RLIM, PLXNC1, GPT, STAG3L5P, SEC31A, MPDU1-AS1, ENSG00000260565, CD72, DUS4L, KCNH1, GRIK3, SCAMP2, TIPRL, ZNF460-AS1, ENSG00000233806, HSBP1, GBA1, RBM28, CARM1, TMEM171, HSD11B1L, ENSG00000253120, C1QTNF1-AS1,
TSPYL2, LINC01915, TMEM218, TUBB3, ARL2-SNX15, ZNF747-DT, NOD2, BICDL1, TNS1, SH2D3C, AC112721.2, SH3BP5L, ABCD1, RNASEH1-DT, LRRC63, AVPR2, SLC39A14, TICAM1, LOC105372969, CADM4, STX5-DT, Z93241.1, AC139493.2, TIPIN, ZCCHC8,
ENSG00000281039, GPR157, TBC1D31, TMTC1, SFXN4, CGB7, CUL4B, C5orf63, LNPK, IQCE, ENSG00000254860, GIN1, LY6K, RIMKLA, PPCDC, PHYH, ENSG00000249898, LINC00324, CYP4V2, MYL12A, ENSG00000282508, FASN, LHX6, TJP3, MMP24OS,
ENSG00000276089, ENSG00000259374, PGD, MATCAP1, GET4, DAG1, TUBA4A, RNPEPL1, CDKL4, CIBAR1, YTHDF2, MEPCE, CUL2, DPF1, GSE1, CDK11A, HSD17B1, CAMSAP2, WTIP, TP53BP1, PSMD7-DT, SNX30, IPO4, PVR, WDR6,
TEFM, DDC, FAM117A, LYPD5, AGPS, ENSG00000229539, HEY2, AC116021.1, IL2RB, P3H3, ENSG00000278050, CHD8, NTN3, LCN15, PHF20, CCDC62, SIX3, TLNRD1, SGSM1, THSD7B, FZD9, WDR18, ATP2B4, REEP3, PLEKHO2,
FSAF1, DNAJA2-DT, ARHGAP17, SLC2A10, AC064801.1, LMF1, AC113398.2, DNAJB6, LOC124904535, FAM169A, RPL13, CENPO, UBA1, DCTN6-DT, USE1, TAMALIN, CBFA2T2, AGAP1-IT1, OLIG1, RABGEF1, SCN2B, JUND, TSPAN4, CDIN1, RPL7L1P8,
MECOM, METTL18, AL512625.2, KIF16B, HIGD2B, MIR4795, WBP2, ENSG00000228288, CIDEC, PLA2G6, APOD, TDRD7, SH3RF3, GLDN, LMBRD1, WASHC4, CFLAR, PKP4-AS1, DNAJC10, LARP4B, RPL19, DGKK, SMARCAD1-DT, ENSG00000237555, SLC39A13,
FZD3, ADCY5, MIR6867, LINC02541, ARHGAP28, GLTC1, RAD18, SLC39A8, GIT2, GNB1L, AP002478.2, AFAP1L2, ISG15, CUTC, PPP1CC, RWDD3-DT, MARCHF6-DT, ZNF837, ENSG00000279504, MAPK4, PLEKHA5, MED14, MRI1, FOSB, ENSG00000253428,
ATP6V0C, SCARNA16, USP42, HOXA10, C19orf81, CSK, H1-0, BCKDK, VSTM2L, YWHAH-AS1, ARVCF, KCNJ5, ENSG00000225413, IL17B, DCT, PARPBP, GAS5, RERG, SH3GL1, ENSG00000253390, TRAF7, ZUP1, SLC6A12, SFMBT1, CABIN1,
ENSG00000234689, LIPE, EFR3A, ADCY7, ZNF33B, AC026780.1, CARS1, EOLA1, CHD9NB, CLASP2, LRCH3, ENSG00000261202, AL512306.3, WDR90, AP006621.4, MIB1, ENSG00000254762, HSPE1, HELZ2, LINC03100, THAP7, TMEM50B, LEPR, ENSG00000257303, PPIL4,
CALM3, SULT2B1, UROD, SPTBN1, MAPK6-DT, EPC1-AS1, PITPNM1, TNFRSF1A, PTGER3, NDUFB6, AL512598.1, ENSG00000260101, TIRAP, AGRN, CNIH3, BEND6, SAMD8, CCDC40, SLC44A3-AS1, CRBN, EXOC3L4, LIMD1, MARCHF10, SLC7A6, UVSSA,
HDGFL3, ENSG00000272502, POM121C, ENSG00000263809, CEP89, TRAIP, ARHGEF2, ENSG00000259775, LOC101927572, GTPBP1, TERF2, ENSG00000226964, SV2B, AL591926.5, GDI1, CLIC3, VPS8, DELE1, RAPH1, ODF2L, ADGRF3, AC079414.3, PLK5, ENSG00000250634, ENSG00000257569,
AL360169.1, COXFA4L2, TMED7, AC005280.1, RNA5SP493, RNF170, AL137856.1, LLPH, BX284668.6, EIF4ENIF1, INTS6-AS1, RPL35A, DUS1L, ENSG00000279588, ZNF84, MGA, ENSG00000205534, ANKZF1, PTGES, C9orf163, GALK1, PDE4D, ESRP2, DBF4B, GPATCH8,
FOXJ1, SNRPE, SDF2, CHURC1-FNTB, ARAP2, CPPED1, LARS1, PADI1, OR1N2, CBLN1, DNAJB8, AC004241.4, MYO10, LOC101929408, HOMER2, TCP11L1, HAUS1, SP3, RNF44, CATSPERD, PADI4, ISLR, MAOB, NCOA3, ULBP3,
CHSY3, CCDC174, TSGA10, BAIAP3, AL138831.2, NELFA, ZFAND5, ADI1, SGSH, CASK, LTBP4, MYLK2, LINC02268, ESRP1, LOC100506235, DDX11-AS1, RPL6, CDADC1, GPR83, ENSG00000263884, HMBS, GPR107, ZC2HC1A, PPM1L, SAT2,
RPS19, MLLT3, MRPS17, ENSG00000223813, PAEPP1, DICER1, CTNND2, RAD23B, ADCK5, LOC105376034, ZBTB22, TMEFF1, GAREM1, EZR, RNVU1-15, RAI2, PACS1, PDE6D, CADM1, POLG, FUOM, PC, P3H1, ARMC10, RGS7,
JADE3, CSNK1G1, SYTL1, STK32C, NOL8, OLFM1, DOC2A, TMEM179B, AHCTF1, AL137027.1, ENSG00000279555, POGLUT1, TFPT, HMX1, ZNF143, ATXN7, FBLN2, DERA, SLC14A1, NSL1, FAM3C, RBMS1, C20orf96, SP9, LINC02893,
TRAPPC6A, ENSG00000256725, CFAP65-AS1, ENSG00000249649, CEP57, OTULIN-DT, ENSG00000232874, TLCD3A, ELFN1-AS1, ENSG00000270412, LINC02957, MIR6515, ENSG00000234261, AC105275.1, SFMBT2, USP12, ENSG00000252211, AC004825.2, CUTA, CST5, LINC03143, ENSG00000204060, SH3BGR, SHISAL2B, CXXC5,
MRPL39, LRRC20, ERMAP, TARS1, MTMR10, BHLHE40-AS1, FAT1, ICE1, HAGHL, ZNF426, ENSG00000265179, ENSG00000279446, RAPGEF4, ENSG00000260493, CLIP2, AL359710.1, ZNF749, ENSG00000224311, SEC14L5, AC011474.2, AARD, MDH1, ENSG00000237517, CDNF, CLCN2,
CEP112, HNRNPA0, AC008667.4, SLC22A4, WFIKKN1, KCNN4, ENSG00000245694, TEAD1, KIF18A, ABCD3, METTL15, SOX10, GRB10, MON2, OCRL, POP4, NBPF11, SLC9B1, ENSG00000225014, ZNF511-PRAP1, LOC105371083, ENSG00000224361, DNAJA2, IFI27L2, PPP1R12C,
ENSG00000215878, XKR9, HNRNPH3, ENSG00000225463, GNG12-AS1, AMD1, CITED1, SYNJ1, SRP54, DYRK1A, TBC1D30, HOXC4, KDM3A, TWF2, SNORD42B, LRRC37A3, FARP1, TOMM70, MIR874, KLF2, ATP6V1B1, MAPKAPK5-AS1, TMEM127, ENSG00000257718, TRIM62,
ARHGEF3, MILIP, L3MBTL1, ANGPTL1, ZNFX1, PROS1, CCSAP, LOC105373974, CHMP2B, KDM1A, DPY19L2P2, ATP6V0D1, DCAF17, AL021878.2, KCNQ4, HDDC2, KCNJ6, ESD, CORO7, BAIAP2, CCDC15, SLC1A3-AS1, NEDD4L, FBXO38, HCG9,
GNAO1, ENSG00000272139, SNORD25, AC135050.5, DPYSL3, ZNF416, RASSF7, EDRF1, MIR7106, VCAN, SLC35G1, LINC02321, MGLL, DCAF1, ENSG00000259053, FAM241B, ATP5PO, NDUFC2, ARPC4, STX5, ENSG00000229582, MYH10, TIMM29, GAD1, DAAM1,
TSR1, MIMS2, KIRREL1, ANO7, GPR146, AC008734.2, PRKAG2, POLDIP3, ZNF561-AS1, SOAT1, YPEL4, SAE1, PTGIS, SNUPN, HERPUD1, ZNF155, ENSG00000260282, USF3, DHX36, DAB2IP, ALDH1A2, LGALS2, GPAT4, EPS8, ACVR2B-AS1,
ZNF577, AL161785.3, SDSL, SMIM1, SIRT6, JKAMP, ENSG00000239985, ATP2B1, DIRC3, NOVA1-DT, TOP2B, ESYT1, PMVK, RIMS4, GSTO1, STARD13-AS, AL158055.1, KMT5C, TMEM25, ALG1L1P, LINC00494, GNG12, INPP5K, MAHAC, ENSG00000260156,
NPB, GFRA1, MPO, KRABD3, DNAJC17, RD3, NT5C1A, PRAME-AS, NEGR1, AL023806.1, SRGAP3, FOXD3-AS1, SH3BP4, DCP2, TMEM237, AC011468.5, CLU, PDE8A, ENSG00000226054, PEMT, STRADA, CSDE1, AL355482.1, LOC105369908, SLC27A2,
PPP1R1B, AP003174.1, ENSG00000224535, CSNK2A2, ENSG00000249494, ATG12, AL358472.4, CEACAM7, NR2F6, SLC35E4, CCDC28B, CTRB2, ENSG00000280122, SH3RF2, CFAP418-AS1, PXMP2, AF111169.2, DOK2, TMCO6, LOC646012, ZNF217, GMFB, LEMD1, CKAP2L, DOK7
